Compound: Diallyl Disulfide
Species: Homo sapiens
Database: Probes & Drugs

Targets (5):
- ALDH1A1 (aldehyde dehydrogenase 1 family member A1): biochemical pActivity 5.2
- ALOX15 (arachidonate 15-lipoxygenase): biochemical pActivity 4.6
- CYP3A4 (cytochrome P450 family 3 subfamily A member 4): biochemical pActivity 4.6
- HPGD (15-hydroxyprostaglandin dehydrogenase): biochemical pActivity 5.05
- TRPA1 (transient receptor potential cation channel subfamily A member 1): cellular pActivity 5.12
